microRNA set: growth hormone-releasing hormone receptor activity (GO:0016520)
Species: Homo sapiens
Database: miEAA, GO Annotations indirect mature

microRNAs (9):
hsa-miR-155-5p hsa-miR-193a-3p hsa-miR-26b-5p hsa-miR-320a-3p hsa-miR-335-5p hsa-miR-488-3p hsa-miR-510-3p hsa-miR-561-3p hsa-miR-889-3p
